Set: trio
Species: Homo sapiens
Database: Harmonizome dataset GeneRIF Biological Term Annotations
Description: trio Rho guanine nucleotide exchange factor.  (NCBI Entrez Gene Database, 7204)
Set type: biological term
Association: gene-biological term associations from literature-supported statements describing functions of genes
Measurement: association by literature curation

Genes (28):
ACAN ADM CALCRL CDK4 CDKN2A ECT2 GNAQ HSPD1 IL10 MCF2 MDM2 NAV1 NPPB PGLYRP1 RAC1 RAMP2 S100A1 S100B SHOX2 SLC6A4 SOX5 SOX6 SOX9 STX1A TP63
TRIO VAV3 ZSWIM6
